Organism: Xenopus tropicalis
Source: Gene Ontology annotations
Aspect: biological process
Evidence codes: IBA biological aspect of ancestor

Genes annotated directly (1):
- hcrt (hypocretin (orexin) neuropeptide precursor): involved in, IBA

GO term: positive regulation of transmission of nerve impulse
Any process that activates, maintains or increases the frequency, rate or extent of transmission of a nerve impulse, the sequential electrochemical polarization and depolarization that travels across the membrane of a neuron in response to stimulation.
Identifier: GO:0051971
Synonyms: positive regulation of conduction of nerve impulse; up regulation of transmission of nerve impulse; up-regulation of transmission of nerve impulse; upregulation of transmission of nerve impulse
Parent terms: is a positive regulation of cell communication; is a positive regulation of nervous system process; is a regulation of transmission of nerve impulse
Regulates: positively regulates transmission of nerve impulse
